acylglycerol catabolic process
Drosophila melanogaster, Gene Ontology annotations

The chemical reactions and pathways resulting in the breakdown of acylglycerol, any mono-, di- or triester of glycerol with (one or more) fatty acids.

Identifier: GO:0046464
Synonyms: acylglycerol breakdown; acylglycerol catabolism; acylglycerol degradation
Parent terms: is a acylglycerol metabolic process; is a neutral lipid catabolic process; is a glycerolipid catabolic process
Child terms with annotated genes: triglyceride catabolic process (4); diacylglycerol catabolic process (1); monoacylglycerol catabolic process (2)
Aspect: biological process
Evidence codes: IBA biological aspect of ancestor

Genes annotated directly (1):
- Hydr2 (alpha/beta hydrolase2): involved in, IBA

Further genes annotated to more specific terms (7):
pdgy, inaE, Hsl, dob, CG1309, bmm, CG15111
